Organism: Homo sapiens
Source: Enrichr library DisGeNET
Set type: genes associated with a disease
Resource: https://www.disgenet.org

Genes (11):
- COG4 (component of oligomeric golgi complex 4)
- MAPT (microtubule associated protein tau)
- PSEN1 (presenilin 1)
- PLA2G6 (phospholipase A2 group VI)
- GRN (granulin precursor)
- CHMP2B (charged multivesicular body protein 2B)
- SQSTM1 (sequestosome 1)
- TREM2 (triggering receptor expressed on myeloid cells 2)
- C9orf72 (C9orf72-SMCR8 complex subunit)
- TMEM106B (transmembrane protein 106B)
- VCP (valosin containing protein)

Set: Frontotemporal cerebral atrophy
